Gene set: intolerant
Species: Homo sapiens
Database: Harmonizome dataset GeneRIF Biological Term Annotations
Set type: biological term
Association: gene-biological term associations from literature-supported statements describing functions of genes
Measurement: association by literature curation

Genes (14):
- ADRB2 (adrenoceptor beta 2)
- ALDOB (aldolase, fructose-bisphosphate B)
- BGLAP (bone gamma-carboxyglutamate protein)
- CD36 (CD36 molecule (CD36 blood group))
- CYSLTR1 (cysteinyl leukotriene receptor 1)
- FSIP1 (fibrous sheath interacting protein 1)
- HNMT (histamine N-methyltransferase)
- HTR3A (5-hydroxytryptamine receptor 3A)
- LCT (lactase)
- MCM6 (minichromosome maintenance complex component 6)
- MS4A2 (membrane spanning 4-domains A2)
- SHBG (sex hormone binding globulin)
- SLC2A4 (solute carrier family 2 member 4)
- TCF7L2 (transcription factor 7 like 2)
